Leber-like hereditary optic neuropathy, autosomal recessive 1
Homo sapiens, GenCC gene-disease validity submissions

Identifier: MONDO:0958183

Genes (1):
- DNAJC30 (DnaJ heat shock protein family (Hsp40) member C30): strong (autosomal recessive, PanelApp Australia) PMID:33465056; definitive (autosomal recessive, ClinGen) PMID:30239781 PMID:30318146
